glycogen storage disease III
Saccharomyces cerevisiae S288C, Alliance of Genome Resources disease annotations

A glycogen storage disease that is characterized by an accumulation of abnormal glycogen with short outer chains and that has material basis in homozygous or compound heterozygous mutation in the AGL gene, which encodes the glycogen debrancher enzyme, on chromosome 1p21.

Identifier: DOID:2748
Synonyms: amylo-1,6-glucosidase deficiencies; Amylo 1,6 Glucosidase Deficiency; Cori's Disease; Cori Disease; Coris Disease; Debrancher deficiencies
Parent terms: is a autosomal recessive disease; is a glycogen storage disease
Evidence codes: IEA electronic annotation

Associated genes (1):
- GDB1 (bifunctional 4-alpha-glucanotransferase/amylo-alpha-1,6-glucosidase): implicated via orthology, IEA based on AGL (Hsa), Agl (Mmu); IEA based on AGL (Hsa)
